Nerve Tremors
Homo sapiens, DisGeNET, all sources

UMLS: C0235083
Class: Sign or Symptom

Score 0.3 or more (9):
- ACHE (acetylcholinesterase (Yt blood group))
- ADORA2A (adenosine A2a receptor)
- ADRB2 (adrenoceptor beta 2)
- ATP7A (ATPase copper transporting alpha)
- CHRM4 (cholinergic receptor muscarinic 4)
- CYP2D6 (cytochrome P450 family 2 subfamily D member 6 (gene/pseudogene))
- HTR1A (5-hydroxytryptamine receptor 1A)
- SCN8A (sodium voltage-gated channel alpha subunit 8)
- TRH (thyrotropin releasing hormone)
